Organism: Homo sapiens
Source: LncTarD

Positively regulated targets (1):
- AKT1 (AKT serine/threonine kinase 1): Gastric cancer, ceRNA(miR-149-5p), cell proliferation(+);cell migration(+);cell invasion(+); PMID 32712234

Regulator (lncRNA or gene): NRIP1 (nuclear receptor interacting protein 1)
